Organism: Homo sapiens
Source: Enrichr library ClinVar 2025
Set type: genes associated with a disease
Resource: https://www.ncbi.nlm.nih.gov/clinvar/

Genes (10):
BMP1, CLCN7, COL1A1, COL1A2, COL2A1, CTSK, FKBP10, FLNB, SCUBE3, TCIRG1

Gene set: ABNORMALITY OF THE SKELETAL SYSTEM
